Murine cytomegalovirus (strain K181): curated Gene Ontology annotations
Source: UniProt-GOA
Evidence codes: EXP inferred from experiment

host cell nucleus (cellular component, GO:0042025)
- M35 (Protein M35): located in, EXP PMID:28542326
